PRICKLE4 (Homo sapiens): relations recorded in curated interaction databases

PRICKLE4 interacts with AGXT (BioGRID) [PMID 32296183]; APEX1 (BIND) [PMID 15674341]; ATF2 (BIND) [PMID 15546613]; CTC1 (BioGRID) [PMID 33961781]; CTNNB1 (BIND) [PMID 15735679]; DDX5 (BIND) [PMID 15660129]; E2F1 (BIND) [PMID 11799066, 11799067]; E2F4 (BIND) [PMID 11799066, 11799067, 15525513, 15782160]; EP300 (BIND) [PMID 11314031]; GEMIN5 (BioGRID) [PMID 33961781]; GNE (BioGRID) [PMID 32296183]; H4C1 (BIND) [PMID 15688035]; H4C11 (BIND) [PMID 15688035]; H4C12 (BIND) [PMID 15688035]; H4C13 (BIND) [PMID 15688035]; H4C14 (BIND) [PMID 15688035]; H4C15 (BIND) [PMID 15688035]; H4C16 (BIND) [PMID 15688035]; H4C2 (BIND) [PMID 15688035]; H4C3 (BIND) [PMID 15688035]; H4C4 (BIND) [PMID 15688035]; H4C5 (BIND) [PMID 15688035]; H4C6 (BIND) [PMID 15688035]; H4C8 (BIND) [PMID 15688035]; H4C9 (BIND) [PMID 15688035].
PRICKLE4 interacts with HDAC1 (BIND) [PMID 15674334]; HNF4A (BIND) [PMID 14988562]; HOXA1 (BioGRID) [PMID 32296183]; JUN (BIND) [PMID 15546613]; KDM5A (BIND) [PMID 15949438]; MARF1 (BioGRID) [PMID 33961781]; MED1 (BIND) [PMID 15989967]; MED21 (BIND) [PMID 15989967]; METAP1D (BioGRID) [PMID 33961781]; MITF (BIND) [PMID 15716956]; MTDH (BioGRID) [PMID 22199357]; MYC (BIND) [PMID 15856024]; NAB1 (BioGRID) [PMID 33961781]; NEK6 (BioGRID) [PMID 32296183]; OTX1 (BioGRID) [PMID 32296183]; PAX3 (BIND) [PMID 15688035]; PLEKHN1 (BioGRID) [PMID 32296183]; POLR2A (BIND) [PMID 15899964]; POLRMT (BIND) [PMID 16079853]; RB1 (BIND) [PMID 15716956, 15949438]; RBL2 (BIND) [PMID 15525513, 15949438]; RHOBTB1 (BIND) [PMID 15949438]; SMARCA4 (BIND) [PMID 15780937]; SP1 (BIND) [PMID 11314031, 15674334]; SP3 (BIND) [PMID 11314031].
PRICKLE4 interacts with STN1 (BioGRID) [PMID 33961781]; TAF1 (BIND) [PMID 15899964]; TAF4B (BIND) [PMID 15601843]; TP53 (BIND) [PMID 15660129, 15674334, 15856012, 15989967, 16009130]; TP63 (BIND) [PMID 15856012]; TP73 (BIND) [PMID 15856012, 15893728]; USO1 (BioGRID) [PMID 33961781]; ZBTB17 (BIND) [PMID 15856024, 16142238]; ZNF417 (BioGRID) [PMID 32296183]; ZNF587 (BioGRID) [PMID 32296183].